Organism: Homo sapiens
Source: miEAA, miRTarBase mature

microRNAs (10):
hsa-miR-625-3p hsa-miR-124-3p hsa-miR-30a-3p hsa-miR-125a-3p hsa-miR-214-3p hsa-miR-320c hsa-miR-127-3p hsa-miR-320a-3p hsa-let-7c-5p hsa-miR-93-5p

microRNA set: XBP1
